golgi apparatus
Homo sapiens, Harmonizome dataset COMPARTMENTS Text-mining Protein Localization Evidence Scores

A compound membranous cytoplasmic organelle of eukaryotic cells, consisting of flattened, ribosome-free vesicles arranged in a more or less regular stack. The Golgi apparatus differs from the endoplasmic reticulum in often having slightly thicker membranes, appearing in sections as a characteristic shallow semicircle so that the convex side (cis or entry face) abuts the endoplasmic reticulum, secretory vesicles emerging from the concave side (trans or exit face). In vertebrate cells there is usually one such organelle, while in invertebrates and plants, where they are known usually as dictyosomes, there may be several scattered in the cytoplasm. The Golgi apparatus processes proteins produced on the ribosomes of the rough endoplasmic reticulum; such processing includes modification of the core oligosaccharides of glycoproteins, and the sorting and packaging of proteins for transport to a variety of cellular locations. Three different regions of the Golgi are now recognized both in terms of structure and function: cis, in the vicinity of the cis face, trans, in the vicinity of the trans face, and medial, lying between the cis and trans regions. (Gene Ontology, GO_0005794)

Set type: cellular component
Association: protein-cellular component associations from automated text-mining of biomedical literature
Measurement: association by text-mining

Genes (838):
GOLPH3, ARF1, ACP3, RAB1A, TGOLN2, GLG1, LMAN1, B4GALT6, CERT1, MGAT5, CDKN2A, CYTH1, STX5, GOLGA3, RAB2A, ATP2C1, GORASP2, ENGASE, COPE, NSF, CHPF, TAMALIN, ENTPD5, OSBP, M6PR,
COG7, GOLGA5, MYO1G, ARHGAP45, ARF3, TF, SLC35A1, RAB1B, ALPP, ALPG, SAR1A, ALPL, ST6GAL1, DNAH8, TRIP11, COG5, KDELR1, B4GALNT1, FURIN, USO1, INS, STX6, GOSR2, COG1, FTH1,
FTL, COPB2, COG4, PRL, ALB, GOLGA2, RAP2B, RAB6A, PRKD1, CANX, GOLIM4, SEC13, TRAPPC9, SLC35A3, MAN2A1, NT5E, BET1, B3GALT4, B4GALT1, GRIP1, COG8, COG3, GOLGA4, PAQR3, SCFD1,
TRAPPC10, CSN1S1, TFRC, ENTPD4, SI, CAV1, TG, CALR, LMAN2, ATP7A, POMC, SLC30A7, COG6, DPAGT1, ARFGAP3, VPS52, AKAP13, VCPIP1, PLEK, CTSD, VPS53, MAN1B1, SEC24B, MGAT4C, UGCG,
G6PC1, ADGRL1, HLA-A, DCTN1, RAB8A, ARFGAP2, TRAPPC2, ARF4, OCRL, ST6GAL2, STX16, OPTN, KRT38, ARF5, VPS54, B4GALT2, B4GALT3, NAPA, PGRMC1, LAMP1, CDC42, DPP4, ANPEP, ACHE, FKRP,
ARFRP1, IGF2R, ARFIP2, ATP7B, SLC35A2, HRAS, NUCB1, MGAM, ARFGAP1, FTCD, ERVW-1, SLC35B2, PI4KB, MGAT1, RABAC1, RAB33B, EEA1, BACE1, APOB, SCAP, FUT6, GOLM1, ARF6, COPB1, KLRC3,
HLA-B, TMED10, OSBPL9, GPHRB, GPHRA, ST8SIA2, B4GALT5, PITPNM1, GOPC, TRAPPC8, UGGT1, ATL3, CTSA, GUSB, FKTN, COPA, CTBP1, PSEN1, IFT20, P4HB, ETFA, PTH, LALBA, EXOC3, SST,
TMF1, ATF6, BLZF1, GLB1, STMN2, GJA1, TRAPPC6B, FN1, FUT3, GGA1, NPPA, GOLGB1, C1GALT1C1, TYR, MGAT4B, CAV3, ACER2, RAB11A, TRAPPC4, LAMP2, CASD1, GALNT12, ATP12A, CD4, ATP4A,
SLC30A5, NGF, VAMP4, APOE, CD3G, SEC31A, PMM2, RAB3A, TRAPPC6A, VPS35, LGALS7, MYO6, KRT37, SLC35D2, AP2S1, RHO, NOS3, CAT, DECR1, YKT6, ARFIP1, ZDHHC9, MOGS, RAB30, YIPF5,
MARCHF7, WHAMM, SEC16A, KIF20A, RAC2, SCAMP1, GORASP1, MGAT4A, SEC22C, GCNT1, PLD1, ST3GAL5, ZDHHC3, ACP2, RASGRP1, RASD1, TRH, LCT, GBF1, SLC35B3, ATL1, CTSB, DCTN2, TMED2, CP,
ANK1, ST8SIA4, COPZ1, SORT1, CAV2, PGAP2, TRAPPC11, PLD2, TRAPPC2L, GAL3ST1, EXT2, SLC30A4, RER1, CALM2, CALM3, CALM1, PITPNB, COPZ2, ICA1, CERK, AFP, SLC35C1, POMGNT1, SYS1, SCG2,
ZW10, GALNT3, CORO7, ARHGAP20, MBTPS1, ATP2C2, RABGAP1, NPS, GCG, AKAP9, ZDHHC17, SEC22A, SYP, VWF, SERPINA4, CALCA, DESI2, SEC23A, GLTP, DNM2, SERPINA1, NBEA, ARSH, C19orf48P, TUBA1A,
CMTM2, LYZ, HSP90B1, GALNT1, HS6ST1, TPO, INPP5E, AQP2, DAG1, FUT8, SRC, NDST1, SCRG1, REN, MGAT3, HSPA4, INSR, SEC24D, NAGPA, PRNP, PLIN3, KIF1C, WDR44, RAB43, YIPF6,
STX1A, REM1, AP1S1, ST8SIA6, SPTBN2, TH, CST3, GCNT4, NAPG, RGS19, CLIP3, AVP, RAB2B, AMELX, RAB34, TNF, VPS13B, EXOC6, CD63, GORAB, KRT36, GJB1, TRAC, EXOC7, GOLGA7,
FUT5, VAPA, RAB22A, PSEN2, LDLR, GNL1, FAM174C, YIPF3, INPP5A, ST3GAL1, GP2, FGF2, BCAP31, WHAMMP3, OSBP2, ARHGAP1, AGAP1, ARFGEF2, EXOC2, ARAP1, B3GAT3, GSTA2, STK24, NPTN, DYM,
AGPS, EGFL8, USP38, TLR4, AKT1, SAR1B, CPE, GGA3, ATP6V0A1, PLA2G1B, SPP1, GCNT2, DBH, PIGO, MPO, CGREF1, HS6ST2, AMELY, GLIPR2, LY96, GSTA3, PKD1P6, GSTA4, GOLGA8G, GOLGA8F,
GOLGA8EP, GSTA1, ADORA3, CYBC1, PLEKHA3, ST8SIA1, SOD2, CLN3, EXT1, CKAP4, SEC23B, SGMS1, ATP11A, GBA1, COPG1, USP6NL, CHGB, HLA-C, INPP5B, MAN2A2, PPM1L, ARHGAP23, HSPA5, CYB5A, ARHGAP21,
PKD1, INSIG2, GIMAP8, SYNDIG1L, RAB36, BICD1, BCHE, FGF1, RNF24, ATP8B4, SLC35B4, ANXA4, RAB29, CERS1, MICAL3, IL2, ZNF787, COPG2, GALNT14, B3GALT1, CD79A, TRAPPC12, TRAPPC3L, GALNT17, HP,
B3GNT1, ATP6V0A2, NDFIP2, MIA3, STX18, PTPN9, APP, ZFPL1, SCNN1D, RPN2, JAKMIP2, TMEM209, CD3D, PIGV, STXBP1, GAST, TTR, ATP8B2, MAN1A1, KCNK3, SEC22B, TBCCD1, QSOX1, VAMP2, SCAMP5,
CYTH2, HPR, CYB5R3, SNAP23, FUT2, SCYL3, CDK1, TNFRSF1A, PLEKHA8, EGFR, MAP4, RAB3IL1, KRAS, GAPDH, UGGT2, MOSPD1, KBTBD8, SLC30A1, SRRM1, CSH1, HS6ST3, CASP3, ARHGAP25, ARHGAP12, ASAP1,
NOTCH1, MAP2, ARHGAP19, PTGES2, FIZ1, CHGA, SLC33A1, IDH1, COCH, APBA3, NOTO, SCYL1, CASP2, FUT9, UGT2B17, SNX1, ITM2A, PI4KA, CTSS, SYNRG, RNF122, NECAB3, CDH1, CPTP, PLK3,
CSH2, AMBN, VAMP3, GGA2, DYNC1H1, DUSP26, ABCB1, MIA2, VPS33A, TBC1D20, GSTM1, GNRH1, RUSC2, STX2, BORA, NPC1, OTOR, RCAN1, VCP, DCDC1, SCAMP2, BATF2, NGFR, PIGR, C1GALT1,
UGP2, MCFD2, RHOQ, C11orf24, SERPINE2, TTPA, VPS45, AP1M2, INSIG1, CST9, MON2, GAA, RAB3D, GP5, ARHGAP22, AZIN1, SEC61A1, LPA, HIKESHI, CYP2B6, BTBD10, GABARAP, ARHGAP9, PITPNA, PARP1,
GYPC, JAKMIP1, DYNAP, LPO, TMEM45A, SELE, SCOC, CFTR, DDHD1, RAB33A, NELL2, SURF4, TAP1, GIMAP1, ARHGAP18, BEX5, COG2, ZDHHC13, PTPN20, SPATA16, PLA2G4A, CD44, RGS20, STX10, TP53,
BICD2, SLC39A7, SLCO4C1, PSAP, BOLA2, BOLA2B, ERC1, PKMYT1, ARHGAP4, NCSTN, NCS1, B3GAT1, GIMAP6, NYX, IGF1, LPL, HGS, LGALS1, SLC35D1, HAND1, STX17, IDH2, IL1B, MICAL1, TMEM115,
VPS29, HAS1, SRGAP1, FGFR2, USE1, YWHAB, ZDHHC2, PROS1, RTN4, ANXA6, GJB6, C6orf89, B4GALT4, IRGM, SERPINH1, RAPSN, LMTK2, GGT1, VMP1, B3GALNT1, ESR1, CD34, HERC1, KLK1, RNF6,
MUC1, ARHGAP6, ANGEL1, AP1M1, PRKCH, SDC2, RAC3, GKN1, PDCD10, SLC39A11, BOLA1, CALU, ARL13A, RAC1, DNAH14, DNAH12, ERP29, ZHX2, IMP3, SLC2A12, ATG9A, ARSA, GABARAPL1, RAB18, SPARC,
LARGE2, ARHGAP26, HOOK3, FIG4, LRRK2, NDUFB11, GMIP, MTTP, MDFIC, PCNT, HYDIN, CCK, STEAP2, DERL2, CHRM4, ABCB6, PSG9, LHFPL6, SLC35F1, CNTLN, NDFIP1, TRAPPC3, KIF3C, CTSC, MMGT1,
RAP2A, HLA-DRB1, RHEB, PIGL, DNAH9, TUFT1, RAPGEF2, RPN1, TMEM50B, FLOT1, DNAH5, MAPT, RHBDD2, STPG1, MAG, AMBP, ABCA6, ADCY2, SYNE1, ULK1, XYLT1, SRRM2, PCSK6, AMFR, VPS26C,
GNPTAB, RAB10, FGD5, AP2B1, TMEM59, PKD2, EMC7, HTT, NMNAT2, NMT1, CD59, CTSL, F2, BNIP1, NMNAT3, DNM1L, HBA1, ATOX1, ASGR2, PLP1, ASGR1, HCK, MPZ, CDSN, ADAM19,
FILIP1, KCNJ2, HBA2, SERPINB8, RAP1A, RAB12, TMT1A, HK1, TGFB1, SNX2, GPSM1, ZBTB20, ATP8B3, CDK5R1, SMPD2, CTSE, STX4, STMN4, GHRH, MOSPD2, FZD4, TBK1, TBC1D14, GNPTG, CASQ1,
UGT1A3, GGT2P, APOA1, FLOT2, GIMAP7, PAFAH1B1, PLIN2, STMN3, CASQ2, GNG11, LCK, GKN2, SLC9A7, RAB5A, NDUFAB1, F8, CHN1, QPCT, RAB25, ATXN2, CD80, ERG28, CHST1, ZDHHC21, RAB41,
ELN, CMTM5, CLCC1, PPY, TAC1, ST8SIA5, ARHGAP27, STARD13, CANT1, ABCA7, CDIPT, KIF5B, CREB3, PTGES, CDC16, KRT23, ABCA5, DYNLRB2, CTSH, ARSL, SLC35B1, AP1G1, PIGM, CSN2, MUC5B,
PI4K2A, F2RL1, UGT1A7, UCMA, FAM20C, ITGA2B, PRDX6, UGT1A10, F5, SELENOK, UGT1A4, UGT1A8, UGT1A5
